Organism: Homo sapiens
Source: Harmonizome dataset DisGeNET Gene-Disease Associations
Set type: disease
Association: gene-disease associations curated from genetic association studies
Measurement: genetic association by data aggregation from genome-wide association and other genetic association studies

Genes (750):
MAP3K8, ACHE, LRG1, UTRN, PPP6R3, NLRP6, HPRT1, GC, TCP1, EPHX2, SIRPA, IL33, TSG101, KNG1, SLK, STING1, SLC22A12, FBN2, LRP2, COMMD5, PANX1, TBX2, ESRRA, DMTF1, CDKN2B,
EGF, MAP3K15, RASAL1, RRBP1, RTL1, DSPP, MMP9, CDH5, PAEP, PDCD6IP, COX5A, UCP2, GCSAM, GPNMB, GDE1, ACKR2, SEMA3A, NUP62, TCF21, KHK, ATP4A, NR1I2, SQSTM1, TNF, ARHGEF5,
TIMELESS, BMP7, GPX1, PIK3C3, CYBB, DAPK2, PPARGC1A, GTF2H1, GJA1, SOD2, VCAN, CYP3A4, NOS2, EDN1, NLRP1, RIPK3, WNT4, CYP3A5, PTEN, MYD88, SFTPD, AQP1, FAS, FPR2, HSF1,
VEGFA, NOX4, THBD, CD69, HBG2, PRKAR1A, ABO, SCUBE1, RNF19A, AVP, CGAS, CD5L, AAAS, MAPK8, NR2F2, PINK1, HMGCR, IGFBP1, CYBA, BCL2, STX2, CSF2, SLCO6A1, IL20, TWIST2,
YAP1, ABCC2, SLC29A1, MUC1, PTGES2, TRPV1, MT-CO2, EPHB2, IL17A, MTFP1, ISG20, AMN, HGS, UGCG, ARRB2, CTSD, MFAP1, PCNA, TRIM27, SLC47A1, PROM1, HP, ADM, TF, DMP1,
DDI2, TFAM, JUNB, SIRT6, TLR4, BMI1, CREB3L4, IGFBP3, TBX3, CPB1, GJB1, FABP1, TIMP2, IL13, S100A12, SMAD3, MEP1B, PRB3, LCP2, CYP2B6, POMC, TRPM7, CCHCR1, FLT1, PRKCA,
SIK3, SLC22A6, GLP1R, AHSG, HPGDS, PPIF, AFP, TCF7, QPRT, DNM1L, LRSAM1, PON1, WNK1, KCNJ11, TFF3, NOD1, RAB11A, SETD2, TMSB4X, NLRC5, KAT7, SELP, SLC12A2, VASH1, SLC12A5,
GDF15, PADI4, SLBP, IL18BP, BACH1, C16orf82, GORASP1, DECR1, TCF4, CASP1, PRKAA1, HBEGF, ISYNA1, SRSF5, GPX4, ACE, VIL1, ADAMTS13, GSTK1, P2RX2, CRYGD, ITGAM, RAPGEF5, IFI27, SETMAR,
ACTB, PIK3CG, SCN7A, CXCL12, IL4, CD47, TMED7, FGF23, GEM, FYB1, ARSA, FTO, LCN2, TRPC6, SMAD2, ORM1, TNNI3, APPL1, FN1, SLC22A24, SLC5A1, MMP19, P2RY1, FGF2, PPID,
DCTN4, PREX1, CENPC, CRYZ, F8, CNR2, SLC9A3, F2RL1, TRAM1, GATA2, PSMD9, NES, CCL20, PTX3, ROS1, PRDM6, ADCYAP1, SERPINA1, MAPK3, IL6, SERPINA4, OMA1, RORA, IL36R, MAPK1,
PAX8, SELE, RARB, REG1A, ABCB1, KEAP1, SYT1, TSPO, KMO, CYP2D6, THBS1, MB, SRGN, CAD, HSPA1B, MDM2, KMT2D, SIRT3, CBX7, ORAI1, TXNIP, DKK3, SERPINC1, SPINT1, KAT8,
GSK3B, FABP4, GRAP2, FOXM1, JMJD6, HIF1A, YWHAZ, IL17B, HIRA, HGF, IL34, SERPINE1, MRTFA, GOT2, SIGLEC12, HRG, IDO1, MAP2, IGFBP2, BSG, E2F1, FGF10, MMP7, CD80, SLC5A2,
GSDMD, TLR9, RFC2, GREM1, POU2F2, ACSM3, CC2D1A, CFB, HEXB, CRK, CUL3, CDK5RAP3, HARS1, MAP2K3, PRDX2, XPR1, PCSK1, SRSF7, CASP9, KDM5A, TNFSF12, SLC25A37, PRKAB1, PDCD4, IFNA1,
FTH1, RBP4, POR, PPARA, VDR, HCAR2, CDK4, SESN2, BRAF, CAV2, ADRB2, MMP2, JUND, MPO, COX8A, MAPK14, ATG7, ACE2, MAGED2, MFGE8, PLXNA2, APOE, FGF21, SYK, TSC1,
COL18A1, TUG1, IL19, HLA-DRB1, NR1I3, RASSF1, CCL2, TRPM2, INS, TNFRSF11B, APOL1, ATP6AP2, SOX9, IL2, CFH, AQP5, P2RX5, SLC31A1, SLC2A9, PENK, IGFBP4, POSTN, RUNX1T1, RPS19, ITGB2,
DLL1, VWF, NBN, P2RY12, GSTM2, NOD2, CDK9, TOR2A, BMAL2, ZNRD2, NBAS, GADD45G, IL18, INSRR, GPT, CRP, CST3, NLRP2, IFNA13, IGFBP7, HDAC2, LGALS3, ATP12A, SNAI1, C1orf54,
IL27, PRKN, HIPK2, BAX, TNC, IL1B, LCN1, SPG7, PIK3CB, CASP4, GFER, MTX1, JAK2, AGTR1, CDKN2A, MDM4, NQO1, MDK, S100A10, HAMP, TP53BP2, STAM2, CNPY2, PIK3CA, BDKRB2,
EGFR, SOSTDC1, FSTL1, BCR, VPS51, PIK3CD, CETP, CPT2, JADE1, PDCD1, ATP5F1B, AMBP, F3, BTBD8, CTNNB1, CYP2C19, NTN1, HJV, TNFRSF12A, ARR3, DDX53, XBP1, APP, HFM1, CCR5,
USP36, RETN, XK, KL, MTTP, P2RX6, OR10A4, MPRIP, NFKB1, CAT, SRR, DAXX, SGSM3, IL18R1, CDK2, SLPI, UCP1, GAS6, TRAF6, FOSB, MIOX, SDC1, SLC33A1, NOTCH3, HNF1B,
SLC2A6, DEPTOR, SOCS3, MBD2, HEBP1, CXADR, ANXA1, NHP2, DDAH2, NHS, SOD1, TTR, CA1, KIF3A, JAM3, BECN1, TREM1, DCN, PPP6R2, P2RX1, AGT, BEST1, NFAT5, HSPA8, TRIP13,
MYDGF, TMEM33, EIF1, CXCR4, PNMT, VEGFC, REN, RUNX1, PLA2G1B, KCNJ4, TP53, GSTP1, TLR2, MSC, ABL1, TMED7-TICAM2, IKBKG, IL24, MAP3K7, LTB4R, ECE1, TNFSF12-TNFSF13, DNASE1, PLG, RELA,
ANGPT2, NR3C1, PRC1, P2RY2, NOX1, FOXO3, CYP2C9, NOS3, ETV4, IL17D, UMOD, DPP4, OSMR, LBP, CYLD, STAT3, NLRP3, BMP2, C5AR1, ID1, RIPK1, ELANE, ABCG2, LOC105371045, B2M,
RAPGEF3, P2RX3, PPP1R2C, CASP3, APRT, APCS, CHRM3, HNF1A, CTLA4, ADK, ATF3, CASR, IGF1R, ENTPD1, ATG16L1, PTGS2, ALOX5, NPPA, DNTTIP2, TLR1, POLDIP2, SLC22A8, GSTA1, AKT1, KHDRBS1,
KLK1, IDH1, VIM, NPM1, CORO7, NFE2L2, KLF4, BUB1, TCF7L2, AHSA1, A2M, DPEP1, CD74, MEGF8, GCG, EIF2AK2, IL2RA, AOC3, TICAM2, CD40, COMMD3-BMI1, DCTN6, TNNT1, AKR1A1, TNMD,
DNMT1, CXCL16, EPO, SERPINA3, HDLBP, PPARGC1B, NR3C2, CXCL8, CPOX, MTHFR, MTAP, TPI1, UGT1A9, ATF4, S100A8, OCLN, HMOX1, PCYT1A, SMAD7, PPARG, IRF2, HPX, PGF, ATN1, EZH2,
CRELD2, TBX1, AZU1, ATIC, COMT, ACSL4, PLB1, PRKAA2, PRDX3, SMPD1, SPP1, A4GALT, FABP3, F2, C3, OGA, HAVCR1, TGFB1, POTEF, AGFG1, CP, HYOU1, CSF3, DDT, PARP1,
P2RX4, TRIM13, ADAM10, HPSE, VNN1, CABIN1, SIRT1, SMARCA4, SHBG, G6PD, CCN1, TWIST1, PDK4, GRN, AQP2, MIF, HMOX2, SLC11A1, IGF1, VTA1, FOS, SELENBP1, NR2C2, BCL3, F10,
SERPINA5, GSN, SH2D1A, RENBP, CD44, SIRT5, MINDY4, JUN, HUWE1, CXCR2, NPHS2, METAP2, IL2RG, DENR, CALCR, AFM, IFNA2, NHERF1, HMGB1, ATM, CXCL1, AIMP2, GABPA, CHRNA4, SIRT7,
NAGLU, METTL14, DUSP7, NFKBIA, SLC22A2, IFNG, MLKL, CLEC4E, ARG2, ST14, MAP2K7, ATG13, CHI3L1, UGT1A1, CREB3L1, TGFBR2, TSC22D3, NOTCH1, PF4, TNFAIP6, MBL2, HSPA1A, PELI1, TNFRSF21, CRMP1,
MTOR, P2RX7, EPOR, NRK, IL10, HDAC6, HSPA5, MYC, HSPA4, HAVCR2, BCHE, TYR, CCL5, NT5C1A, PNPLA2, ALB, CD38, PCK2, PTH, SUGP1, BNIP3, BRCA1, BBC3, PRDX6, CLU

Gene set: Kidney Failure, Acute
Link: https://www.disgenet.org/browser/0/1/0/C0022660
